positive regulation of macrophage activation
Sus scrofa, Gene Ontology annotations

Any process that stimulates, induces or increases the rate of macrophage activation.

Identifier: GO:0043032
Synonyms: positive regulation of macrophage polarization; up regulation of macrophage activation; up-regulation of macrophage activation; upregulation of macrophage activation
Parent terms: is a positive regulation of leukocyte activation; is a regulation of macrophage activation
Regulates: positively regulates macrophage activation
Child terms with annotated genes: positive regulation of microglial cell activation (4)
Aspect: biological process
Evidence codes: IBA biological aspect of ancestor; IEA electronic annotation

Genes annotated directly (1):
- IL33 (interleukin 33): involved in, IBA; IEA

Genes annotated directly: involved in, IEA (11):
- THBS1 (thrombospondin 1)
- IL13 (interleukin 13)
- HSPD1 (heat shock protein family D (Hsp60) member 1)
- HAVCR2 (hepatitis A virus cellular receptor 2)
- CEBPA (CCAAT enhancer binding protein alpha)
- TLR4 (toll like receptor 4)
- TNIP2 (TNFAIP3 interacting protein 2)
- IL33R (interleukin 33 receptor)
- LBP (lipopolysaccharide binding protein)
- WNT5A (Wnt family member 5A)
- TLR6 (toll like receptor 6)

Further genes annotated to more specific terms (4):
- STAP1 (signal transducing adaptor family member 1)
- TAFA3 (TAFA chemokine like family member 3)
- TREM2 (triggering receptor expressed on myeloid cells 2)
- TTBK1 (tau tubulin kinase 1)
